GO term: P granule organization
Species: Mus musculus
Database: Gene Ontology annotations
Description: A process that is carried out at the cellular level which results in the assembly, arrangement of constituent parts, or disassembly of polar granules, cytoplasmic, non-membranous RNA/protein complex aggregates in the primordial germ cells of many higher eukaryotes.
Identifier: GO:0030719
Synonyms: polar granule organisation; polar granule organization and biogenesis
Parent terms: is a organelle organization; part of germ plasm assembly
Aspect: biological process
Evidence codes: IBA biological aspect of ancestor; IMP mutant phenotype

Genes annotated directly (2):
- Pld6 (phospholipase D family member 6): involved in, IMP PMID:21397848
- Tdrd5 (tudor domain containing 5): involved in, IMP PMID:21383078

Genes annotated directly: involved in, IBA (4):
Tdrd7 Tdrd1 Tdrd6 Tdrkh
